Transcription factor: Yy1 (YY1 transcription factor)
Species: Mus musculus
Database: TFLink, small-scale evidence

Targets (28):
- Egf (epidermal growth factor): chromatin immunoprecipitation assay, inferred by curator [GTRD, TRRUST]; PMID 29087512, 9687156, 27924024
- Col1a1 (collagen, type I, alpha 1): chromatin immunoprecipitation assay, inferred by curator [GTRD, TRRUST]; PMID 29087512, 27924024, 11514536
- Cdkn2c (cyclin dependent kinase inhibitor 2C): chromatin immunoprecipitation assay, inferred by curator [GTRD, TRRUST]; PMID 22504641, 29087512, 27924024
- Lama1 (laminin, alpha 1): chromatin immunoprecipitation assay, inferred by curator [GTRD, TRRUST]; PMID 15220343, 29087512, 27924024
- Cdh1 (cadherin 1): inferred by curator [TRRUST]; PMID 21685935, 29087512
- Ifnb1 (interferon beta 1, fibroblast): inferred by curator [TRRUST]; PMID 16954376, 29087512
- Fos (Fos proto-oncogene, AP-1 transcription factor subunit): chromatin immunoprecipitation assay, inferred by curator [GTRD, TRRUST]; PMID 7494244, 29087512, 27924024
- Msx2 (msh homeobox 2): inferred by curator [TRRUST]; PMID 11861914, 29087512
- Tcf4 (transcription factor 4): chromatin immunoprecipitation assay, inferred by curator [GTRD, TRRUST]; PMID 17640524, 29087512, 27924024
- Cpox (coproporphyrinogen oxidase): chromatin immunoprecipitation assay, inferred by curator [GTRD, TRRUST]; PMID 27924024, 29087512, 9038208
- Zhx1 (zinc fingers and homeoboxes 1): chromatin immunoprecipitation assay, inferred by curator [GTRD, TRRUST]; PMID 12527199, 29087512, 27924024
- Pax2 (paired box 2): inferred by curator [TRRUST]; PMID 29087512, 15013809
- Top3a (topoisomerase (DNA) III alpha): chromatin immunoprecipitation assay, inferred by curator [GTRD, TRRUST]; PMID 29087512, 11327713, 27924024
- Amelx (amelogenin, X-linked): inferred by curator [TRRUST]; PMID 29087512, 16674681
- Nr3c1 (nuclear receptor subfamily 3, group C, member 1): inferred by curator [TRRUST]; PMID 29087512, 10030686
- Nkx2-5 (NK2 homeobox 5): chromatin immunoprecipitation assay, inferred by curator [GTRD, TRRUST]; PMID 29087512, 23307821, 27924024
- Trf (transferrin): inferred by curator [TRRUST]; PMID 8548503, 29087512
- Rb1 (RB transcriptional corepressor 1): chromatin immunoprecipitation assay, inferred by curator [GTRD, TRRUST]; PMID 15966902, 29087512, 27924024
- Rgs16 (regulator of G-protein signaling 16): inferred by curator [TRRUST]; PMID 29087512, 18046543
- Tcf7l2 (transcription factor 7 like 2, T cell specific, HMG box): chromatin immunoprecipitation assay, inferred by curator [GTRD, TRRUST]; PMID 17640524, 29087512, 27924024
- Otx2 (orthodenticle homeobox 2): inferred by curator [TRRUST]; PMID 17332747, 29087512
- Id4 (inhibitor of DNA binding 4): chromatin immunoprecipitation assay, inferred by curator [GTRD, TRRUST]; PMID 17640524, 29087512, 27924024
- Tnfrsf4 (tumor necrosis factor receptor superfamily, member 4): inferred by curator [TRRUST]; PMID 17641042, 29087512
- Trp53 (transformation related protein 53): chromatin immunoprecipitation assay, inferred by curator [GTRD, TRRUST]; PMID 29087512, 27924024, 8816507
- Serpine1 (serine (or cysteine) peptidase inhibitor, clade E, member 1): inferred by curator [TRRUST]; PMID 29087512, 12808092
- H2-Ea (histocompatibility 2, class II antigen E alpha): inferred by curator [TRRUST]; PMID 29087512, 19280058
- Hspa5 (heat shock protein family A (Hsp70) member 5): chromatin immunoprecipitation assay, inferred by curator [GTRD, TRRUST]; PMID 16452489, 15899857, 29087512, 27924024
- Peg3 (paternally expressed 3): chromatin immunoprecipitation assay, inferred by curator [GTRD, TRRUST]; PMID 18068135, 29087512, 21233130, 27924024
